Disease: Alpha-sarcoglycan-related limb-girdle muscular dystrophy R3
Species: Homo sapiens
Database: Orphanet rare diseases and associated genes
Description: A subtype of autosomal recessive limb-girdle muscular dystrophy characterized by childhood onset of progressive proximal weakness of the shoulder and pelvic girdle muscles, resulting in difficulty walking, scapular winging, calf hypertrophy and contractures of the Achilles tendon, which lead to a tiptoe gait pattern. Cardiac and respiratory involvement is rare.
Identifier: ORPHA:62
Parent terms: is a Neuromuscular disease with dilated cardiomyopathy; is a Autosomal recessive limb-girdle muscular dystrophy; is a Qualitative or quantitative defects of alpha-sarcoglycan

Associated genes (1):
- SGCA (sarcoglycan alpha): disease-causing germline mutation(s), PMID:19798725 PMID:21856579 PMID:20301582
